GO term: cellular response to forskolin
Species: Sus scrofa
Database: Gene Ontology annotations
Description: Any process that results in a change in state or activity of a cell (in terms of movement, secretion, enzyme production, gene expression, etc.) as a result of a forskolin stimulus.
Identifier: GO:1904322
Parent terms: is a cellular response to lipid; is a cellular response to alcohol; is a cellular response to ketone; is a response to forskolin
Aspect: biological process
Evidence codes: IEA electronic annotation; ISS sequence or structural similarity

Genes annotated directly (1):
- CFTR (CF transmembrane conductance regulator): involved in, IEA; ISS

Genes annotated directly: involved in, IEA (5):
- ADCY5 (adenylate cyclase 5)
- CREB1 (cAMP responsive element binding protein 1)
- ADCY6 (adenylate cyclase 6)
- MIR342 (microRNA mir-342)
- AHR (aryl hydrocarbon receptor)
